Noncirrhotic Portal Hypertension 2
Homo sapiens, Rat Genome Database disease ontology annotations

An autosomal recessive disorder characterized by signs of liver dysfunction that become apparent in the first decades of life. Caused by homozygous mutation in the GIMAP5 gene on chromosome 7q36. (OMIM)

Identifier: DOID:9004499
Synonyms: NCPH2
Parent terms: is a portal hypertension
Evidence codes: IAGP association of genotype and phenotype

Genes annotated directly (1):
- GIMAP5 (GTPase, IMAP family member 5): IAGP from OMIM
